Organism: Homo sapiens
Source: DSigDB
Evidence: approved drug, ChEMBL activity

Targets (7):
- CYP1A2 (cytochrome P450 family 1 subfamily A member 2)
- CYP3A4 (cytochrome P450 family 3 subfamily A member 4)
- TARDBP (TAR DNA binding protein): Potency 11220.2 nM
- CYP2C9 (cytochrome P450 family 2 subfamily C member 9)
- CYP2C19 (cytochrome P450 family 2 subfamily C member 19)
- CYP2D6 (cytochrome P450 family 2 subfamily D member 6 (gene/pseudogene))
- HSP90AA1 (heat shock protein 90 alpha family class A member 1): AC50 4687.0 nM

Compound: fluconazole
